Set: MMAC-SF
Species: Homo sapiens
Database: Harmonizome dataset GDSC Cell Line Gene Expression Profiles
Set type: cell line
Association: gene-cell line associations by differential expression of gene across cell lines
Measurement: gene expression by microarray

High expression (213):
MLH1, GORASP1, CGGBP1, IFT81, APOO, MMP24, ACAA1, LRRFIP2, ZNF654, XYLB, NDUFS3, UBA3, PFKM, ELMO2, CTNNB1, SLC25A4, RNF14, FER, SLC45A2, MMP8, DYNLRB1, ATP5F1B, SHQ1, GAPDHS, NFS1,
TRPC4AP, PCDHB6, AHCY, ASB4, TGFBR1, SS18L2, CCT2, FXYD7, PDZRN3, ZNF106, TDRD3, MRPL40, HLA-DRB4, CEACAM1, MPDU1, KIN, SHMT1, ARFGEF2, ARMC9, FXYD5, GPR143, TKTL1, HMOX2, PIGA, MLANA,
NUP107, ARL6IP5, B9D1, RETSAT, CRYAB, SERPINF1, ATP6V1B2, PARVA, RAB27A, MCC, ACOT8, MTRR, DSTYK, MDM2, PAX3, PLP1, MC1R, ATP6V1C1, RASA3, DCT, NARS2, PSMA7, CBR1, S100B, TDRD7,
P2RX7, PMEL, ACOT9, APOLD1, CCL18, ZNF280A, FAH, EXOG, TMBIM4, MYO5A, TSFM, ABHD5, GLA, FBXO7, SLC35H1, KANK1, TRPV2, SDHB, PSMB7, ASB8, MITF, SLC35E3, HMG20B, PHLDA3, PCDHB12,
CHMP2B, MDH1, AIFM1, CSTF1, PNPLA4, ATOX1, FRS2, DLD, HIGD1A, SYNGR1, TAOK3, ASB9, FBXL7, CASQ2, TCTA, CTSA, AP1S2, BCAN, CYP7B1, FASTKD3, ROPN1B, RPL23AP7, RENBP, LZTS1, L3MBTL1,
PCDHB8, PIGP, SHROOM2, ANO10, EIF2S3, TBC1D16, BEST1, MYH10, CAPG, PIR, RYBP, CDK4, RAB9A, ANKS1A, ASPA, PYCARD, TEX15, PHB1, CA8, OR7A5, MAFF, MYEF2, QDPR, OXSR1, ZFYVE16,
HOXB13, CPM, CPN1, MIA, MREG, HPS5, MOCS3, RGS10, BCL2A1, KAT2B, EEF1AKMT3, OCA2, SLC25A11, CAPN3, OMG, MYO10, SS18L1, GYG2, LINS1, ALAD, KLHL41, SLC25A38, NOS3, GALK1, SAMM50,
DNASE2B, PDHA1, CDK2, ACP5, FRMD4B, BIRC7, FGF14, SNAI2, DDT, HUS1, NNT, KLF9, WDR48, SYTL2, TYRP1, STXBP1, PLTP, PRAME, ANGPT2, TOM1L2, BIN3, HLA-DRB6, CBR3, SNRK, STAT2,
ATP5PO, NDUFA2, GOSR2, PCDHGA3, PDCD6, TRPM3, ARFRP1, SLC16A6, APC, PI15, NDUFA10, TRPM8, HSPB8

Low expression (284):
MGLL MAP3K4 MXRA8 DDX23 FUT6 RUBCN YY1 ALDH2 CYB561 TMEM39B JUND NIF3L1 BICRAL PECAM1 HTR6 MYL1 MSL2 PDE4A ZNF141 BMAL2 MCM2 UCP2 ZNF410 VPS4B KRT8
NRF1 SP3 HDGF GABRA1 YTHDC1 GRIA3 LPA VAPA KAT8 CHST7 UNC13A FKRP AKAP5 OTUD4 PER2 TBC1D15 MBD4 MDK ADAM30 ZNF148 JPH3 ASNS TJAP1 MTA1 SCG5
ARIH2 H1-3 KTN1 SRCAP MLC1 SOX21 CLU CLK1 H4C4 DICER1 SIK1 ARMC8 GNAT1 SCNN1G TREM1 BAG5 PRDX2 STAG1 PKN1 PSEN1 H3C3 HTR7P1 TXNL1 BAIAP3 LPAR4
ATF6 TMEM39A SAA1 VPS37A HNRNPC TSPAN2 RASAL1 JADE1 CDV3 ZNF292 PACS2 C5AR1 NCK1 RAC2 AGO3 ZBTB48 RBM15B GSPT1 PILRA ODC1 CAND2 FBXO46 ECE1 GP6 FSCN1
PABPN1 U2SURP SIPA1L3 ZNF638 C1QA RLF PDS5A ETV2 TMCC1 PAGE1 CLK2 ADAM17 CNNM3 TIMP4 CCL1 TMPRSS3 RGCC HCFC1 SPSB3 SETD5 SLC25A36 ORC2 F8A1 GPRC5C CHERP
KIAA1661 NELFA NOCT TCN2 ZNF613 TERF2 KRT20 SGCA TAT ST6GALNAC4 LARP4B CDH5 ANKRD12 PNLIPRP2 IRAK1BP1 ATP13A3 SCGB2A1 CLDN18 FUT2 JCAD SRRM1 NLRP3 PHOX2B GOLPH3L PLAAT3
UBXN7 CMTM8 ZNF345 CYRIB MAGEB4 WNT2B SRSF11 RASSF9 USP7 FMO6P NMB SLC66A2 SLC12A3 OPRM1 BEAN1 HNRNPUL1 TNNT3 ABRAXAS2 ZCCHC2 DPP4 SERPINA2 VEGFA GLYR1 RAP1GDS1 PPP1R12A
SYCP1 MAP1B HNRNPL DNAAF11 CLGN CTDSP1 PKP3 SUPT16H NXT1 GON4L SELENOP TTTY1 TNN SIAH2 ELAVL4 TCF3 RND2 MED23 GOSR1 NRXN2 PAK2 PCBP2 SPEN TAAR2 SERP1
PYY2 LSM6 KDM2A ACTL6A KCNN1 UBP1 TMEM147 EIF2B5 PPIG ARC NEMF GPC1 MCL1 NSFL1C ZNF580 PRPF40A P2RX1 ADNP2 CHST15 AZI2 CD33 TMX1 LIN37 FHL5 SCN7A
CSNK2A1 NMU ADH1A RAF1 SYT17 SENP5 TMPRSS2 COMP B3GNT4 GALNT6 COX6B1 SMPDL3B TOPBP1 ANKZF1 NKX6-1 MTHFD2L CFHR4 GPA33 MBD2 CHAD PRM2 CYP26A1 TRIM27 U2AF2 PPP2R5C
XPOT NR5A1 P2RY10 STC2 PDLIM1 LILRA4 GOLGB1 DENND3 NPR3 IL18 TRPC7 ZNF202 VPS8 NELL2 ATXN3 SERHL2 CRABP2 DDO PTMA LOC441204 CA11 RPN1 MOGS NRIP2 TAF9B
AKT2 GTF3C2 EZR EPS8L2 SMARCC1 LRRC37A HSD11B1 GJB3 ELF2
